Organism: Homo sapiens
Source: Orphanet rare diseases and associated genes

Associated genes (1):
- ZEB2 (zinc finger E-box binding homeobox 2): disease-causing germline mutation(s), PMID:20301585

Disease: Mowat-Wilson syndrome due to a ZEB2 point mutation
Identifier: ORPHA:261552
Parent terms: is a Mowat-Wilson syndrome
